GRHL1 (grainyhead like transcription factor 1)
Homo sapiens, ChEA3 tissue library, brain

Content: genes co-expressed with the factor in samples of this tissue

Co-expressed genes (300):
SLC16A14, SCAPER, VCX3A, RP3-422G23.4, GS1-259H13.7, RP11-98D18.7, CICP9, AC010150.1, RP11-153M3.1, ANKRD36, FCF1P7, WDR5B, RP11-927P21.7, RP11-768G7.1, MTCO2P19, PAK5, EPPIN, AKR1C4, RCAN3, RP11-552E4.3, RP11-417N10.3, PCDHB7, LAMTOR3P2, OPHN1, CPT1B,
PM20D1, SEM1P1, CTD-2372A4.1, TPH2, RP11-48B14.1, DDX10, NMNAT1P4, MARCHF7, FCSK, MYO5B, GSG1, AUTS2, SETDB2, OCLN, NCOA2, MYT1L, EDEM1, CYP4F8, KLHL33, CTD-2554C21.2, RP3-369A17.2, PLG, ZNF518A, MTND6P7, TIGD1,
SPTLC3, NDUFA9P1, ABCA17P, AC011406.2, ZC3H11D, PARP11, RPL7L1P1, TMEM260, RP11-567O18.1, HTRA4, CFAP69, AP000641.1, RP11-351I21.6, KRT8P48, RUNX1T1, OR4A14P, TCF23, C4orf36, AC007906.1, RP11-114M5.1, PGAP1, PARP15, MIDEAS, ANKRD36B, DELEC1,
GALR1, CLN5, FABP12, CA5B, PCMTD1, S100A14, CALML5, MKRN1, SOCS7, TAS1R2, MYOM3, PRRG4, GGT6, CTD-2206N4.4, RP4-635E18.9, CYSLTR1, BCLAF3, RP1-76C18.1, SLC4A7, UBE2Q2P2, NECTIN4, ASB4, PABPC1P11, USP26, USP4,
ELAPOR1, RP11-153M7.3, KRT16, ZFPM2, PCDHA4, ASH1L, ANKRD36C, LINC02898, MORC4, ZNF814, RP11-454F8.2, SLC2A5, AC008565.1, ELF3, DCAF16, KRT14, PKP1, OR51H1, LAD1, CCNT2, KLHL20, PCMTD2, RPL30P5, RP11-157L3.11, HTN1,
IGHVII-28-2, KRT19, KCNE4, ORC4, PTBP2, TCAF2, ZNF561, TTC17, SLC30A2, RBM6, NLRP7, AMD1P4, TPTEP1, ANGPT4, GTSF1, NUP107, KIR3DX1, HELB, SIGLEC10, SLC22A25, CBLL2, HSD3B7, REXO1L1P, ZNF286A, ZNF780A,
PDE6A, RP11-15G8.1, SLFN12L, SLC12A1, TPRXL, ADGRF1, SLC22A16, AC007875.2, SDR42E1, PTGDR, TUBGCP4, TECRL, AKAP13, TMEM212, AC008072.1, ELF5, DAPK1, RANP2, PLA2G7, EPCAM, DUOX2, FAM151B, PKD1L2, SLC35D1, ALMS1P1,
ACSM2A, RAD17, CRX, ADPRM, RP13-198D9.4, LDHAL6CP, KLRD1, RP11-568K15.1, RPL23AP66, MUC16, GGTLC2, SHISA9, SLC5A1, SLC35F5, MTO1, ASTN2, RP11-307A17.2, CCDC169, AL023806.1, IGF1R, AP002962.1, PTPN3, AL138479.3, ZNF471, FSIP2,
ZNF843, XAF1, PAGE2, MDM4, HYAL4, FBXO48, SIGLEC16, AC007000.10, SFT2D2, CTCFL, KCNK6, FMO5, TNFRSF9, SPATA6L, RP11-102M11.1, RP11-749H20.3, METTL15, GYG2P1, PPP5D1P, CNGB1, TSPYL3, NOSTRIN, SCB-64M4.1, RP1-274L7.4, SF3B1,
DYNLL1P3, COMMD2, AP1M2, RANBP17, ASB3, INKA1, FAM241A, ARHGAP28, RP11-455G16.1, SNTG2, HTN3, ST14, RPL7P57, ITGB3BP, LDLRAD1, SYCP3, CTRC, IKZF3, PPIP5K2, ZFP42, RP11-532L16.1, RASEF, AGO3, C2CD4A, MAB21L3,
NXNL2, CCDC14, PINLYP, F2RL3, MCOLN3, PRSS8, POLR2J3, CRLF3, FBXO15, LRRC74B, TSC22D2, ANKRD10, EYS, CCDC27, HSD17B2, WDPCP, EYA3, TNKS2, GRM6, TRAPPC3L, TIMM23B, ETNK1, RDH16, TRA2A, ZPBP2,
TMEM40, SLFN13, LINC02210, ATP8B3, CDH1, DYNC2LI1, ARID2, CALML3, DYNLL1P1, TP53BP1, ADH4, SFTPB, CCSER1, MEFV, DDX3Y, RP11-678L1.1, TACSTD2, RP11-646I6.3, SPP2, SPATA31C1, TRIM29, RP11-108A14.2, FEM1C, LINC01347, AC073410.1
